abnormal axon morphology
Mus musculus (genes given as human orthologs), Harmonizome dataset MPO Gene-Phenotype Associations

any structural anomaly of the single process of a nerve cell that normally conducts impulses away from the cell body (Mammalian Phenotype Ontology, MP_0005404)

Link: http://www.informatics.jax.org/searches/Phat.cgi?id=MP:0005404
Set type: phenotype
Association: gene-phenotype associations from phenotyping studies of knockout mice
Measurement: association by various assays depending on phenotype

Genes (138):
ABCA2, ABCD2, ADGRG6, AFG3L2, AGA, AGRN, ALS2, ANK2, APOE, ARSA, BACE1, BASP1, C1QA, CACNA1A, CACNA2D2, CANX, CCR10, CD47, CD86, CERS2, CHP1, CLCN2, CLCN6, CLDN11, CLP1,
CNTF, CNTNAP1, DCLK1, DST, EFNB1, EFNB2, EFNB3, EGLN3, EIF2B5, EPB41L3, EPHA4, EPHA7, EPHB1, EPHB2, EPHB3, ERBIN, FA2H, FEZF2, FGD4, FIG4, GABBR1, GAL3ST1, GALC, GAN, GAP43,
GARS1, GJB1, GLDN, GNPAT, GPM6B, HAPLN2, HMBS, HSPA5, HSPG2, IGHMBP2, IL6, ISL2, KEL, KIDINS220, KIF2A, KLC1, KLK8, LAMA4, LDLR, LEPR, LGI4, LMNA, LMTK1, LPAR5, LPIN1,
LRRK2, LRSAM1, MAG, MAN2B1, MAP1B, MAPT, MBP, MID1, MMP24, MNX1, MPZ, MT-ND6, NEFH, NEFL, NEFM, NF2, NFASC, NFE2L2, NR2F1, NRCAM, NRDC, PARP10, PCMT1, PI4K2A, PLA2G6,
PLEC, PLP1, PMP22, PRKAB1, PRPH, PRX, PSAP, PTPN13, PURA, QKI, SBF2, SCN1B, SCYL1, SEPTIN7, SH3TC2, SLC12A6, SLC17A5, SLC17A7, SLC9A1, SNPH, SOX10, SPART, SPAST, SPG7, SPTAN1,
SPTBN4, TLR3, TLR4, TRIM2, TRIM32, TYROBP, VCAN, VEGFA, VPS54, XK, ZBTB18, ZIC5, ZNF24
